Organism: Homo sapiens
Source: Enrichr library Rummagene signatures
Set type: gene sets mined from supplementary tables of open-access papers
Resource: https://rummagene.com/

Labelled up (13):
- BRAF (B-Raf proto-oncogene, serine/threonine kinase)
- CDK18 (cyclin dependent kinase 18)
- CDK9 (cyclin dependent kinase 9)
- ILK (integrin linked kinase)
- ITPKC (inositol-trisphosphate 3-kinase C)
- MAP3K3 (mitogen-activated protein kinase kinase kinase 3)
- MAPK9 (mitogen-activated protein kinase 9)
- NRBP1 (nuclear receptor binding protein 1)
- NRK (Nik related kinase)
- PKDCC (protein kinase domain containing, cytoplasmic)
- PRAG1 (PEAK1 related, kinase-activating pseudokinase 1)
- TSSK6 (testis specific serine kinase 6)
- VRK1 (VRK serine/threonine kinase 1)

Gene list: PMC5012864-elife-16220-supp2.xlsx-Up Dn 2 shRNAs-Down 3
Study: PMC5012864
